# AG-126

Organism: Homo sapiens
Source: Probes & Drugs

Targets (17):
- MAPT (microtubule associated protein tau): biochemical pActivity 4.85
- ALDH1A1 (aldehyde dehydrogenase 1 family member A1): biochemical pActivity 4.92
- CYP3A4 (cytochrome P450 family 3 subfamily A member 4): biochemical pActivity 5.8
- FBXO3 (F-box protein 3): biochemical pActivity 4.75
- CYP2C9 (cytochrome P450 family 2 subfamily C member 9): biochemical pActivity 4.5
- KDM4E (lysine demethylase 4E): biochemical pActivity 4.55
- PHKA2 (phosphorylase kinase regulatory subunit alpha 2): biochemical pActivity 4.7
- HSD17B10 (hydroxysteroid 17-beta dehydrogenase 10): biochemical pActivity 5.7
- POLB (DNA polymerase beta): biochemical pActivity 4.6
- LMNA (lamin A/C): biochemical pActivity 4.45
- CYP1A2 (cytochrome P450 family 1 subfamily A member 2): biochemical pActivity 4.5
- TDP1 (tyrosyl-DNA phosphodiesterase 1): biochemical pActivity 7.55
- FFP: biochemical pActivity 4.45
- HPGD (15-hydroxyprostaglandin dehydrogenase): biochemical pActivity 4.8
- BLM (BLM RecQ like helicase): biochemical pActivity 5.55
- RORC (RAR related orphan receptor C): biochemical pActivity 4.68
- RECQL (RecQ like helicase): biochemical pActivity 4.4
